PKNOX2 (PBX/knotted 1 homeobox 2)
Homo sapiens, ChEA3 tissue library, all tissues

Content: genes co-expressed with the factor in samples of this tissue

Co-expressed genes (300):
MEIS2, CCDC13, HLA-V, SBK1, RPL23P2, RP11-32B5.1, GDF6, C8orf34, BRSK2, PRR23C, TFAP4, MSI2, LSAMP, FBXL18, CACNA1D, SRRM4, AMER1, LMX1A, ARL10, GPM6A, BORCS8, CACNG7, TTC7B, RNFT2, MROH7,
ADCY2, ZBTB8A, NUPR1, PRRT2, SDK2, AUTS2, SHISA9, MAP6, RP11-260N14.1, NCAM1, ATCAY, ARNT2, C4orf36, STARD9, ZFHX4, HERC2P5, SRGAP3, YLPM1, ZNF585B, HERC2P8, ELAVL3, KIF1B, APLP1, GNRHR2, MAPT,
RPS6KA5, SLC35E3, BTBD19, CAMK2N1, KLHL33, MCF2L2, FLRT2, CHN2, SLITRK5, NDUFV3, SLC9A4, SRCIN1, TTBK1, VANGL2, CHD5, DNM1P47, CCDC136, CACNA1A, SLC12A5, STMN2, C5AR2, ADGRL1, ZNF264, ZNF445, DISP2,
HOOK3, CLIP3, RP11-814E24.1, TRIM72, GABBR2, SSBP3, SOX2, CDKL5, SAG, ELAVL4, TERB1, MTATP8P2, ABI2, RILPL1, ZNF793, CABP1, PCDHA4, CNNM2, OLFM1, SCN2B, RNF157, MSX1, TMCO5B, NOVA2, SMARCA4,
CCT6B, LRRC4C, CREG2, TMEM178B, KCNJ6, HNRNPA1P54, BSN, MAST1, ZNF431, CAMK2B, PRR36, MEX3B, RPH3A, MAPK8IP2, FAM161A, TEX15, NRN1, RUNDC3A, LRRC57, NLGN2, SYP, TMEM130, PITPNM3, STOX2, RGS12,
FAXC, CELF4, TYRO3, EN2, ZBTB20, PRR19, CELF5, ADAMTSL3, SPINK9, RGMA, GRAMD4P3, INSYN1, SEPTIN3, KCNQ2, RIMS3, SCN3B, PEX26, GPC2, JPH4, GNAO1, ANK3, BTBD7P1, DLGAP3, ZNF608, SLC22A17,
KALRN, RERE, KCNH1, PRKCG, PRKG1, MT-ATP8, ORC4, ZNF462, BRSK1, DPP6, AMOT, MAP2, WTIP, WDPCP, ATXN3, DCLK1, SRRM3, MGAT4C, CTNND2, FRMPD1, GRIN2A, OPHN1, PALM, KPNA5, TNRC6C,
HINFP, NTRK3, SLC8A2, NPIPB4, NR2F1, FZD3, IFT81, MARCKSL1, MAGI2, FNDC5, MECOM, ZBTB8B, GPR173, ZNF26, STMN4, C15orf40, CADM3, PPIAL4G, ATP1B2, EFR3B, PTPRD, GTF2IP1, CSPG4P12, IFT22, CCDC184,
SBF2, AGAP1, RAB6B, SULT4A1, RPL9, CELF3, SYT1, PNMA8B, ARID1A, TMEM132C, SLC17A7, B3GAT1, RND2, CPT1C, PIANP, AC073065.3, PEAK1, HPCA, SV2A, SYN2, NPFFR1, CYSLTR1, FTO, CRYBB2P1, ASIC2,
IRGQ, PIPSL, STX1B, RP11-12A20.7, RBFOX3, XKR4, GAP43, AHDC1, ACBD7, LRRC4B, NOVA1, TLE4, NEDD4, GNG3, HSPA4L, HMGN1P38, SLIT1, SENP7, SPAG9, C2CD3, DNM1, RP3-399J4.2, RBFOX1, NRXN2, ZNF556,
CAMTA1, NMNAT2, TENM4, SYT11, CACNA1G, SCAMP5, LMO4, FAM227A, SPACA9, SORCS2, ANKRD36BP1, EBF3, SHANK3, DOCK3, NCALD, NAALADL2, GEMIN6, ZSCAN18, GATAD2B, NBEAL1, CASKIN1, DLG4, TCEANC2, CAMK2A, MT-ND3,
SYT5, RP13-685P2.8, FAM229B, NDN, VPS53, ENC1, ZNF521, BTBD9, OR7E94P, FAM131B, APBB1, XKR9, KIAA1328, NKAIN4, KAT6A, ARHGEF9, NOS1AP, FAM221A, SLIT2, NDRG4, SLCO1A2, NSG2, FAM163B, SLC4A8, GABRA3
